# catalytic activity, acting on a tRNA

Organism: Aspergillus nidulans FGSC A4
Source: Gene Ontology annotations
Aspect: molecular function
Evidence codes: IEA electronic annotation

Catalytic activity that acts to modify a tRNA.

Genes annotated directly (1):
- ANIA_10924 (tRNA adenylyltransferase): enables, IEA

Further genes annotated to more specific terms (90):
- ala1
- AN9400
- ANIA_00046 (histidine--tRNA ligase)
- ANIA_00057 (tyrosine--tRNA ligase TYS1)
- ANIA_00072 (pseudouridine synthase PUS4)
- ANIA_00114 (tRNA lysidine(34) synthetase)
- ANIA_00130 (tRNA(Phe) (4-demethylwyosine(37)-C(7)) aminocarboxypropyltransferase)
- ANIA_00141 (tRNA (uracil(54)-C(5))-methyltransferase)
- ANIA_00190 (tRNA splicing endonuclease subunit SEN34)
- ANIA_00247 (ribosome biosynthesis protein KRE33)
- ANIA_00428 (putative lysyl-tRNA synthetase)
- ANIA_00450 (putative PP-loop ATPase superfamily protein)
- ANIA_00502 (flavodoxin and radical SAM domain protein)
- ANIA_00705 (isoleucine--tRNA ligase ILS1)
- ANIA_00757 (tRNA (cytosine-C5-)-methyltransferase)
- ANIA_00804 (tRNA guanylyltransferase)
- ANIA_00936 (threonine--tRNA ligase MST1)
- ANIA_00951 (tRNase Z)
- ANIA_00956 (tRNA-dihydrouridine synthase family protein)
- ANIA_01380 (methionine--tRNA ligase MES1)
- ANIA_01710 (aspartate--tRNA ligase MSD1)
- ANIA_01751 (tRNA methyltransferase TRM7)
- ANIA_01913 (lysine--tRNA ligase KRS1)
- ANIA_02150 (proline--tRNA ligase)
- ANIA_02190 (tRNA(Thr) (cytosine(32)-N(3))-methyltransferase)
- ANIA_02252 (uncharacterized protein)
- ANIA_02294 (Elongator subunit ELP3)
- ANIA_02437 (Rpp14/Pop5 family protein)
- ANIA_02451 (queuosine 5'-phosphate N-glycosylase/hydrolase)
- ANIA_02967 (tRNA-dihydrouridine(20) synthase (NAD(+)))
- ANIA_03073 (asparagine--tRNA ligase SLM5)
- ANIA_03170 (pseudouridine synthase DEG1)
- ANIA_03603 (tRNA (adenine-N(1)-)-methyltransferase)
- ANIA_03652 (ribonuclease P protein subunit p40)
- ANIA_03702 (leucine--tRNA ligase CDC60)
- ANIA_03824 (phenylalanine--tRNA ligase subunit alpha)
- ANIA_03865 (methionine--tRNA ligase MSM1)
- ANIA_04086 (phenylalanine--tRNA ligase subunit beta)
- ANIA_04093 (tRNA-specific adenosine deaminase)
- ANIA_04584 (D-tyrosyl-tRNA(Tyr) deacylase)
- ANIA_04631 (ribonuclease P subunit p20 family protein)
- ANIA_04714 (tRNA threonylcarbamoyladenosine dehydratase)
- ANIA_05119 (tRNA (carboxymethyluridine(34)-5-O)-methyltransferase)
- ANIA_05662 (threonine--tRNA ligase THS1)
- ANIA_05738 (methionyl-tRNA formyltransferase)
- ANIA_06088 (uncharacterized protein)
- ANIA_06165 (pseudouridine synthase PUS2)
- ANIA_06250 (arginyltransferase)
- ANIA_06253 (phenylalanine--tRNA ligase)
- ANIA_06368 (arginine--tRNA ligase)
- ANIA_06488 (tryptophan--tRNA ligase MSW1)
- ANIA_06526 (leucine--tRNA ligase NAM2)
- ANIA_06577 (tRNA modification protein MTO1)
- ANIA_07028 (uncharacterized protein)
- ANIA_07361 (glutamate--tRNA ligase MSE1)
- ANIA_07479 (asparagine--tRNA ligase DED81)
- ANIA_07709 (tRNA A64-2'-O-ribosylphosphate transferase)
- ANIA_08214 (tRNA-ribosyltransferase family protein)
- ANIA_08224 (glutamate--tRNA ligase GUS1)
- ANIA_08255 (uncharacterized protein)
- ANIA_08653 (glutamyl-tRNA(Gln) amidotransferase, subunit A)
- ANIA_08780 (uncharacterized protein)
- ANIA_08800 (cysteine--tRNA ligase)
- ANIA_08832 (aminoacyl-tRNA hydrolase)
- ANIA_08853 (translation termination factor snpA)
- ANIA_08867 (serine--tRNA ligase SES1)
- ANIA_09157 (glutamine--tRNA ligase)
- ANIA_09406 (tRNA (guanine26-N2)-dimethyltransferase)
- ANIA_10195 (valine--tRNA ligase)
- ANIA_10249 (aminoacyl-tRNA hydrolase PTH2)
- ANIA_10353 (putative serine--tRNA ligase DIA4)
- ANIA_10393 (isoleucine--tRNA ligase ISM1)
- ANIA_10450 (tRNA (guanine-N2-)-methyltransferase)
- ANIA_10475 (tryptophan--tRNA ligase WRS1)
- ANIA_10567 (tRNA 2'-phosphotransferase)
- ANIA_10721 (RNA methylation protein TRM112)
- ANIA_10784 (pentatricopeptide repeat protein)
- ANIA_11110 (putative alanine--tRNA ligase)
- ANIA_11125 (glycine--tRNA ligase)
- dps1 (aspartate--tRNA ligase dps1)
- dus3 (tRNA dihydrouridine synthase DUS3)
- erdS (aspartyl-tRNA synthetase, cytoplasmic)
- kae1 (tRNA N6-adenosine threonylcarbamoyltransferase)
- nempA
- ppm2
- trm10 (tRNA (guanine(9)-N(1))-methyltransferase)
- trm44 (tRNA (uracil) methyltransferase)
- trm5 (tRNA (guanine) methyltransferase)
- trm61 (tRNA 1-methyladenosine methyltransferase subunit GCD14)
- trm8 (tRNA (guanine46-N7)-methyltransferase)

Identifier: GO:0140101
Parent terms: is a catalytic activity, acting on RNA
Child terms with annotated genes: tRNA 2'-phosphotransferase activity (1); aminoacyl-tRNA deacylase activity (8); peptidyl-tRNA hydrolase activity (3); arginyl-tRNA--protein transferase activity (1); methionyl-tRNA formyltransferase activity (1); tRNA-specific ribonuclease activity (9); aminoacyl-tRNA ligase activity (34); tRNA methyltransferase activity (16); tRNA guanylyltransferase activity (1); tRNA-specific adenosine deaminase activity (1); tRNA-guanosine(34) queuine transglycosylase activity (3); tRNA dihydrouridine synthase activity (3); tRNA(Ile)-lysidine synthase activity (1); tRNA adenosine(64)-2'-O-ribosylphosphate transferase activity (1); glutaminyl-tRNA synthase (glutamine-hydrolyzing) activity (3); tRNA cytidine N4-acetyltransferase activity (1); CC tRNA cytidylyltransferase activity (1); ATP:3'-cytidine-cytidine-tRNA adenylyltransferase activity (1); tRNA threonylcarbamoyladenosine dehydratase activity (1); tRNA N(6)-L-threonylcarbamoyladenine synthase activity (2); tRNA-4-demethylwyosine synthase activity (1); tRNA 4-demethylwyosine alpha-amino-alpha-carboxypropyltransferase activity (1); tRNA-uridine 2-sulfurtransferase activity (1); tRNA pseudouridine synthase activity (3); tRNA uridine(34) acetyltransferase activity (1); tRNA 5-taurinomethyluridine synthase activity (1)
